Organism: Homo sapiens
Source: Harmonizome dataset TISSUES Text-mining Tissue Protein Expression Evidence Scores
Set type: tissue
Association: protein-tissue associations from automated text-mining of biomedical literature
Measurement: association by text-mining

Genes (391):
IVL, NFX1, FLG, FN1, AR, GUSB, TP53, FGF2, LORICRIN, MMP1, TGFB1, FAR1, MC5R, IL1A, TNF, PLG, KRT10, SOX2, FGF1, IFNB1, KLF4, NANOG, TERT, ATF3, DNAJA3,
KRT14, IFIT2, SERPINE2, IL1B, FGF7, PLAU, HSD17B1P1, INS, CDKN2A, MITF, GYPC, IFI16, LAMB3, RAB30, TYR, TGM1, VCL, AKT1, DSG3, ITGB4, KNG1, MPDZ, COL1A2, FAR2, EFEMP2,
NES, ITGA1, ITGB7, IFNA1, ZNF74, PDGFA, ALB, GLB1, CCN2, DNAJB4, ITGA6, TYRP1, EGFR, PABPC4, HBA1, JUN, TIMP1, HOXB6, CDKN1A, HBA2, VRK2, COX15, PXN, ANXA2, ELN,
IL6, TF, RPTN, F8, IFNK, PTX3, GBP2, ITGA2, MAMLD1, ECM2, PCBP4, SELE, CMA1, UACA, ICAM1, ANXA6, CASP3, TCHH, UBA2, POMC, MAB21L1, ANXA5, SRC, TAC1, UBE3A,
HSF4, CSN1S1, KRT19, ALPG, ALPL, ALPP, HTR1E, GP5, ANKRD6, EDA2R, MMP2, ITGB8, BLCAP, CABLES1, CD4, ITGB6, PROX1, CD44, SERPINB2, AK7, SAE1, ECM1, IFNG, MOGAT1, TNS3,
PRDM14, LPO, DPPA5, CASP8, SHBG, CD79A, MCRS1, LAMA3, RAD23A, MMP21, SCEL, RAB34, CD34, CYP1B1, PDCD6IP, MIR363, PLAT, IRF3, CD81, AIM2, MCRIP2, PDHB, RIPK2, KRT1, ARSI,
PUM1, HSD17B7, RB1, NPM2, HDAC9, SEBOX, PTGS2, DSC2, COL7A1, HSPA9, PDGFB, AKAP8, MAB21L2, ATP2C2, CAPN7, GMNN, GRAP, VWF, DEFB4A, ID1, GTSE1, MUC20, ODC1, TNS2, FUCA2,
CACNB4, DLG1, EGOT, ITGB1, CCR5, PRR4, FOXF2, THBS1, ADAR, IGF1, PKP3, PDPN, ACKR1, ITGB3, BAX, LMLN, RABAC1, PTPN13, PTHLH, MAPK8, ACTB, MMP7, ITGB2, POLG2, CADM1,
SVIL, KCNA1, PCNA, MC1R, DRAM1, ITGA3, IFIT3, SLPI, ACTG1, NUP88, CDH1, CASP9, ARHGAP1, NUDT1, PLK1, HOXB7, CALY, CDK2, FUT2, COL8A1, DAXX, CAND1, YY1, PKIA, LDLR,
HGF, ATG5, SPRR3, TGM3, IFNE, LMNB1, DSP, FOXE3, KRT4, LAMA1, CDC25C, PLGLB1, PTK2, HRAS, KRT16, RUVBL2, CDK1, THBS2, CD55, GADD45A, CD209, ACP3, NLRP5, SOSTDC1, MMP9,
AADACL3, CREBBP, TGM5, RPL5, GDF10, ZAR1, IL17RA, SIX3, WNT9A, NGFR, ANXA4, AKTIP, GPC4, DEFB1, BMP4, CARD11, NODAL, IDO1, RAB13, BNC1, COL8A2, FBN2, GJA1, DDX5, NOB1,
ENGASE, MIR25, UBA52, ZNF222, PTMS, THY1, PTGIR, FUCA1, GDF3, ERVW-1, BCKDHA, CENPV, MCM4, PTGDS, CDCP1, FADS2, CD84, PATJ, FGFBP1, ITGAV, CYP1A1, IL4, TCF12, ACACA, MMP26,
EREG, ZEB1, MFN1, PLK2, BIRC5, HOXA5, AURKB, XPA, CDK7, DNM1L, CEBPD, CDC25B, ANGPT2, DKK3, SRSF2, AKAP13, HBEGF, CDK9, MFN2, ANGPT1, MMP13, HSPA5, FOS, PARP1, PHB1,
HDAC3, JAG2, CDC25A, TIMP2, SFRP1, DNASE2, SCD5, WNT9B, MMP3, TNFRSF19, LILRP1, SMARCA4, SLC6A7, SOAT1, MGLL, SCD, HSD3B1, CASP7, DPAGT1, HOXD13, ATIC, CYP2B6, XPNPEP1, PSG9, CD46,
FOXN1, NR0B2, H2AX, HSD17B6, TGFBI, FOXA1, IGHV3-30, HNF4A, FASN, KISS1R, ESR1, CTSB, ATP2C1, MAF, DNASE1, MDM2, MGAT4C, TKT, RNASE1, APC, STAT5A, TRAF6, MADCAM1, THRB, UGT1A6,
APAF1, PRDX5, MC4R, IL11, TNFSF10, RHD, MRC1, OAT, RARS1, CXCL2, H2AC20, H2AC19, H2AC18, UGT1A7, DCT, DKK1

Set: prepuce
A fold of skin that covers the glans of the penis. (BRENDA Tissue and Enzyme Source Ontology, BTO_0001113)
